# tRNA 5-taurinomethyluridine synthase activity

Organism: Schizosaccharomyces pombe
Source: Gene Ontology annotations
Aspect: molecular function
Evidence codes: IBA biological aspect of ancestor

Catalysis of the reaction: 5,10-methylenetetrahydrofolate + taurine + GTP + H2O + uridine34 in tRNA + A = 7,8-dihydrofolate + GDP + phosphate + 5-taurinomethyluridine34 in tRNA + H+ + AH2.

Genes annotated directly (1):
- ips1 (GIDA family tRNA uridine 5-carboxymethylaminomethyl modification enzyme): contributes to, IBA

Identifier: GO:0160236
Parent terms: is a transferase activity; is a catalytic activity, acting on a tRNA
